# GO2001244 positive regulation of intrinsic apoptotic signaling pathway

Organism: Rattus norvegicus
Source: miEAA, miRWalk GO mature

microRNAs (7):
- rno-miR-221-3p
- rno-miR-222-3p
- rno-miR-30a-5p
- rno-miR-30b-5p
- rno-miR-30c-5p
- rno-miR-30d-5p
- rno-miR-30e-5p
